# nephrocalcinosis

Organism: Danio rerio
Source: Alliance of Genome Resources disease annotations
Evidence codes: IEA electronic annotation

A condition characterized by calcification of the renal tissue itself. It is usually seen in distal RENAL TUBULAR ACIDOSIS with calcium deposition in the DISTAL KIDNEY TUBULES and the surrounding interstitium. Nephrocalcinosis causes RENAL INSUFFICIENCY.

Associated genes (4):
- polg2 (polymerase (DNA directed), gamma 2, accessory subunit): implicated via orthology, IEA based on Polg2 (Mmu)
- pth1b (parathyroid hormone 1b): implicated via orthology, IEA based on Pth (Rno)
- pth1a (parathyroid hormone 1a): implicated via orthology, IEA based on Pth (Rno)
- brd4 (bromodomain containing 4): implicated via orthology, IEA based on Brd4 (Mmu)

Further genes annotated to more specific terms (7):
- ammecr1 (AMMECR nuclear protein 1)
- clcn3 (Cl-/H+ antiporter 3)
- clcn4 (Cl-/H+ antiporter 4)
- clcn5a (Cl-/H+ antiporter 5a)
- clcn5b (Cl-/H+ antiporter 5b)
- fam20a (FAM20A golgi associated secretory pathway pseudokinase)
- pik3r1 (phosphoinositide-3-kinase, regulatory subunit 1 (alpha))

Identifier: DOID:12679
Synonyms: kidney disorder involving deposition of calcium and oxalate or phosphate in the renal tubules; nephrocalcinoses
Parent terms: is a calcinosis; is a kidney disease
Child terms with annotated genes: amelogenesis imperfecta type 1G (1); SHORT syndrome (1); low molecular weight proteinuria with hypercalciuric nephrocalcinosis (4); midface hypoplasia, hearing impairment, elliptocytosis, and nephrocalcinosis (1)
